Relations of Homo sapiens ABHD3 in MSigDB transcription factor motif sets, through Pathway Commons

ABHD3 has its expression controlled by ESRRA; HSF1; HSF2; PBX1; RORA; SF1.